CSGALNACT2
Homo sapiens, miEAA, miRTarBase mature

microRNAs (5):
hsa-miR-192-5p, hsa-miR-26b-5p, hsa-miR-377-3p, hsa-miR-215-5p, hsa-miR-29b-3p
